# endosome to lysosome transport (GO:0008333)

Organism: Caenorhabditis elegans
Source: WormEnrichr library GO Biological Process GeneRIF Predicted zscore
Set type: genes predicted for the term from their co-expression with genes already linked to it

Genes (199):
rskn-1, snf-6, T04C9.1, fzr-1, pifk-1A, T09A5.4, R10H10.7, sdc-3, nsf-1, ppk-3, pmr-1, dhhc-8, ikke-1, trpp-9, hum-2, rde-1, scyl-1, lst-4, met-2, rrf-3, unc-116, rin-1, B0511.12, rme-8, F41H10.3,
vps-50, dagl-2, rbc-1, chc-1, mig-38, hpo-27, fnip-2, unc-44, sma-9, magi-1, daf-2, ubr-4, tag-77, unc-73, zyg-9, efr-3, sma-1, aka-1, ssl-1, ppm-1.A, R06F6.8, clh-5, tol-1, clk-2, unc-16,
pad-1, dip-2, ten-1, nte-1, T24B8.7, set-16, lin-36, par-3, npp-12, ttc-17, let-711, epg-5, vps-15, T11G6.5, ZK688.5, M03C11.3, phkb-1, pqn-87, htt-1, vps-54, snx-13, M04F3.5, rig-4, vacl-14, lat-1,
F28C1.3, kdin-1, scpr-1, vps-35, farl-11, T23B12.6, sax-2, lin-13, cyld-1, spc-1, sqv-5, lrp-2, fbxl-3, phka-1, bris-1, Y75B8A.13, Y71H2B.8, pdzd-8, hpo-11, hipr-1, gei-17, rabx-5, depd-5, mon-2, cmtr-1,
cogc-1, pezo-1, par-4, vps-16, lpd-3, tbcd-1, gap-3, ints-1, mask-1, vps-13D, nlr-1, ced-7, let-765, ced-5, reps-1, fhip-1, cip-2A, rbc-2, psme-4, hecd-1, nhr-66, mtm-5, par-1, C01F1.6, maco-1,
tbc-9, nhl-2, mtm-6, agef-1, dgk-4, gck-4, F45F2.10, ttc-7, rev-3, eat-3, daf-8, vps-11, Y71F9B.6, mtm-10, gex-3, phkg-1, larp-1, F23H11.2, tmem-131, unc-26, unc-40, Y50D7A.8, lin-45, trpp-8, vab-1,
uba-1, tat-5, smg-1, trr-1, zoo-1, hgap-2, hum-1, rpm-1, skn-1, clr-1, lst-6, attf-3, F54B3.1, let-363, bltp-2, T05H10.1, nmy-2, tra-2, gei-8, sax-7, magu-1, dcaf-1, egl-10, plx-1, ints-2,
eel-1, gldi-2, srgp-1, mrck-1, ptp-3, marc-6, ptc-1, F46F11.1, mel-28, lin-59, egl-27, M01B12.4, sel-5, ilcr-2, npp-14, F53C11.5, tftc-1, zyg-11, wdfy-3, sel-2, pis-1, zfp-1, unc-70, pld-1
